Organism: Homo sapiens
Source: miEAA, miRTarBase mature

microRNAs (42):
- hsa-miR-106b-3p
- hsa-miR-155-5p
- hsa-miR-15a-5p
- hsa-miR-15b-5p
- hsa-miR-16-5p
- hsa-miR-192-5p
- hsa-miR-193b-3p
- hsa-miR-195-5p
- hsa-miR-203a-3p
- hsa-miR-214-3p
- hsa-miR-215-5p
- hsa-miR-2278
- hsa-miR-3619-5p
- hsa-miR-3659
- hsa-miR-375-3p
- hsa-miR-424-5p
- hsa-miR-4656
- hsa-miR-4658
- hsa-miR-4722-5p
- hsa-miR-4743-5p
- hsa-miR-497-5p
- hsa-miR-508-5p
- hsa-miR-518a-5p
- hsa-miR-520a-5p
- hsa-miR-520g-3p
- hsa-miR-520h
- hsa-miR-525-5p
- hsa-miR-527
- hsa-miR-574-5p
- hsa-miR-595
- hsa-miR-6165
- hsa-miR-644a
- hsa-miR-6501-3p
- hsa-miR-653-5p
- hsa-miR-663b
- hsa-miR-6790-5p
- hsa-miR-6838-5p
- hsa-miR-7-5p
- hsa-miR-7108-5p
- hsa-miR-761
- hsa-miR-8077
- hsa-miR-93-5p

microRNA set: SH3BP4
